Vdr (vitamin D (1,25-dihydroxyvitamin D3) receptor) (part 2 of 4)
Mus musculus, TFLink, small- and large-scale evidence

Targets, continued:
Amot, Cd80, Iqank1, Chst5, Ddx42, Nudc, Fxn, Ano2, Slc9a5, Uqcc1, Ror2, Lrrc74b, Atp6v0d2, Tmem170b, Eif1b, Tmtc4, Tomm34, Mylk3, Cx3cr1, Timd4, Fgf2, Slc5a8, Nelfe, Alkbh6, Erap1,
Plekhg3, Eif3c, Aim2, Pycard, Zfp276, Lxn, Dpm1, Foxo6, Trim2, Gm14214, Snupn, Ndufv2, Chrm3, Haus5, Rest, Glb1, Klhl22, Plec, Tssc4, Hnrnpa3, Arl3, Rgmb, Vps9d1, Bud23, Saraf,
Fgfr2, Gins1, Gcat, Gcnt1, Aldh4a1, Igkv10-96, Gpx3, Mtnd6, Rrad, Pex1, Lars1, Slc30a4, Cotl1, Draxin, Farp1, Ccnh, Dennd6b, Erbb2, Tmem218, Iqub, Tmprss11d, Ywhae, Commd6, Alkbh3, Cbr4,
Ehbp1, Cfap298, Gpld1, Sfxn4, Ky, Mex3c, Snrpf, Cacna1b, Bri3, Resp18, Ibsp, Cdk13, Daxx, Lad1, Fasn, Prss59, Ift54, Zfp563, Anks4b, Atp6v1e1, Fyttd1, Gspt1, Pdp2, Csmd3, Tmem151a,
Xpnpep1, Phf19, Kdm4b, Cdc14a, Pisd, Psma3, Commd5, Sec14l1, Sh3kbp1, Serpinb3b, Mdc1, Fcamr, Grap, Stard10, Gm26965, Syvn1, Bod1l, Uvrag, Abhd2, Gdpgp1, Ift20, Usp36, Gfod1, Osbpl7, Gria2,
Sco1, Skic3, Slc24a3, Atp13a5, Dnaja2, Scgn, Smarcd3, Ccnb1ip1, Alpk1, Snai2, Nfyb, Stfa3, Cabp7, Casd1, Krtap19-5, Fstl3, Ddx54, Catsperg1, Mtg1, Scaf11, Rtf2, M6pr, Fdxacb1, Prr15l, Smc6,
Imp3, Urb1, Rab5if, Ric8a, Tmt1a, Ace, Flt3l, Adam3, Fzd8, 4930519G04Rik, Cfap73, Dcaf7, Trappc5, Ceacam18, Marchf2, Pld4, Slc66a3, Cdx1, Ccpg1, Tmem120b, Klf13, Hmgcs2, Brf2, Npepps, Trim80,
Tmem33, Lrfn4, Pwp2, Nptxr, Dhx9, Ptprh, Pdzph1, Usp24, Irf7, Lmnb2, Atxn7l2, Gm614, Apool, Arhgap17, Aldh3b2, Spata45, Mapkapk2, Klf2, Ints10, Tcaf3, Srl, Myof, Aplnr, Il1a, Tinagl1,
Slc5a11, Epb41, Wipf1, Gm43552, Kcnj16, Dctn4, Fat2, Tgtp1, Fam243, Phka2, Prune2, Tram1, Hspa1b, Agtr1b, Pcgf2, Gad1, Acsf2, Sema6c, Ablim1, Crybg1, Hsd17b14, Slc17a5, Ccdc43, Mrgprb3, Samd5,
Zfp853, Pcdhb3, Bub1, Relt, Tnrc18, Sema4a, Fbxl19, Tspoap1, Sumo3, Atxn2l, Coq3, Pate12, Jam3, Pgls, Arhgdia, Ighv1-4, Kansl2, Klhdc3, Dcp2, Ola1, Cndp1, Zdhhc14, Paox, Myo1g, Zcchc10,
Fam98c, Gngt2, Arhgef9, Or5h23, Or6c6b, Tcf24, Birc6, Rnd3, Zfp146, Ptgis, Psme4, Hacd4, Dao, Gpr107, Ms4a4b, Prc1, Or4c11, Tmem132a, Wfdc9, Zfp786, Toe1, Mid1, Gc, Abhd5, Gpm6a,
Prkag2, Crtc2, Hgd, Rassf3, Wdr33, Il1r2, Rexo5, Cd300lb, Vcam1, Anapc1, Ivns1abp, Plaa, Tmem106c, Mtmr12, Stra6l, Eef2k, Rptor, Dlg1, Nlrp9c, Prss48, Ralbp1, Bin3, Ccdc106, Gal3st1, Dcun1d2,
Ms4a6d, Rmi2, Vsnl1, Lmod1, Rnf215, Acsbg3, Foxk1, Lipm, Alyref2, Gulp1, Arhgef15, Abhd14a, Ttll7, Atxn1l, Heg1, Pik3r5, Clpb, Cd207, Tyrobp, Mt2, Per3, Pmch, Tsc22d3, Ppm1m, Dagla,
Cmas, Tbcc, Mlxipl, Izumo4, Ppp1r35, Txndc11, Ogfrl1, Ptpn9, Ndufa8, Ccdc192, Ccdc90b, Ccdc169, Dkk2, Fut8, Ttc16, Itprip, Fabp4, Exoc1, Tm4sf1, Gm20715, Dusp1, Tgif1, Oplah, Top3b, Ubxn1,
Ptx4, Ccnq, Flcn, Otos, Tmbim1, Swi5, Pigs, Psmd8, Alox5ap, Ca11, Slc5a1, Cers6, Psme3, Cfh, Maco1, Stc2, Ripor1, Cep250, Clstn3, Nmral1, Cyp4v3, Baiap3, Zbtb14, Ube2z, Atf3,
Naa20, Tlcd3b, Brk1, Yars2, Gtf2ird2, Cacnb3, Ints12, Zc3h11d, Lyrm2, Emid1, Septin1, Rorc, Slc19a2, Tysnd1, Clock, Zfp618, Zfp207, Sfr1, Gm4847, Pcsk5, Adrm1, Gm10762, Hadha, Grep1, Pym1,
Gng10, Kbtbd11, Col7a1, Txndc12, Hectd1, Cd1d1, Polr3b, Tmc4, Sh3rf2, Prickle3, Csta2, Clic1, Sec61bl, Cttnbp2, Polr3a, Eif2s1, Ppfia4, Ggct, Zfp54, Krtap4-22, Unc93b1, Hagh, Kcna6, Plac8l1, Or9s23,
Dnali1, Ushbp1, Vezt, Zfp82, Setbp1, Mast3, Pih1d1, Uggt2, Dhdh, Tulp4, Wbp1l, Dennd1a, Sowaha, Emc9, Vps29, 2010109A12Rik, Crk, Tbp, 2610008E11Rik, Arl8b, Rps15a, Ttc7b, Safb2, Lalba, Tmem275,
Vps36, Lmbr1, Sell, Adamts6, Ptcd3, Spred1, Itgb6, Gli3, Gm20708, Dmtf1, Prr13, Slc2a9, Ccnl1, Ptpru, Abcb4, Yju2b, Rps20, Midn, Reep6, Slc3a2, Abca7, Zfp747l1, Cimap2, Pla2g5, Zfp790,
Ppard, Pak3, Xkr4, Plekho2, Nfatc2ip, Dgkz, Ddx18, Or1j1, Nrdc, Mturn, Ddx55, Bdh2, Cop1, 9130008F23Rik, Tsr3, Tbc1d17, Agk, Zfp672, Cep170b, Slco6c1, Odf2, Pomgnt1, Milr1, Tmem106b, Arsa,
Frmd6, Mpped1, Nid2, Bora, Ilk, Pcdhga1, Sult4a1, Palmd, Prn, Cyp4f14, Rnft1, Tapbp, Ube2v2, Ctnna1, Klhl11, Pgrmc1, Snx5, Tra2b, Six1, St3gal3, Tpst2, Ago3, Hk1, Htra2, Zfp30,
Pitpnm1, Chchd6, Smlr1, Zfp346, Zfp712, Blmh, Mcc, Por, Rag2, Tango2, Pfdn5, Hax1, Osgep, Atp11b, Sos2, Kpna4, Dcun1d4, Batf2, Tomm22, Asb7, Wdr70, Wdr5, Lrrc23, Zfp518a, Lrrc4,
Asic4, Mtnd2, Miga2, Mre11a, Nprl3, Trim27, Mmd2, Gm28539, Slc6a6, Dennd1c, Pja2, Hnrnpdl, Kat2b, Ripk4, Zfp954, Socs3, E2f4, Mllt11, Gsta1, Tcte2, Zfp960, Fpgt, Rab8a, Cdhr5, Cap2,
Mrs2, Nkpd1, Mok, Auts2, Or5b95, Epo, F13b, Arl16, Pak6, Selp, Nudt21, Prpf6, Slc2a1, Cd300ld3, Mustn1, Cep295, Cbfa2t2, Hjurp, Cps1, Gabrg2, Slc26a4, Sh3rf1, Dnah7c, Or6c69c, St6galnac6,
Adat1, Pasd1, Efna1, Actr3b, Tsnaxip1, Dcaf8, Slc35g1, Garin5a, Rad51b, Gm20834, Nmt2, Btg3, Cenpp, Prdx5, Atp6v0d1, Krtap10-26, Drap1, Pou2af1, Cndp2, Gps2, Nup58, Zfp827, Mphosph8, Stx4a, Fig4,
Polb, Cdhr3, Irf9, Vps4a, Zfp771, Nek7, Ankdd1b, Rassf4, Gpr83, Id3, Tcerg1, Plag1, Or7g34, Erc1, Eva1a, Msantd1, Rhpn2, Gopc, Abhd17c, Frmpd3, Cd200r1l, Fbxo30, Abca2, Rnf181, Ndufaf2,
Slc17a9, Kdf1, Atr, C9, Cops6, Manbal, Dnajc24, Usp11, Arl4c, Unc13a, Dock8, Frg2f1, Csnk1d, Unc93a, Or4k37, Mmachc, Nono, Mdfi, Ephx1, Tut4, Baiap2l2, Agfg1, Rfxank, Tmem204, Ech1,
Bdh1, Rab12, Cox5b-ps, Trub2, Creb1, Dnajb5, Sdf4, 4930558K02Rik, Mtf1, Eapp, Hmg20b, Myef2, Rcc1l, Or1j10, Cpap, Lipt1, P3h4, Nxpe3, Zfp874b, Slamf9, Ift25, BB019430, Zfp420, Sar1b, Svep1,
Ambra1, Rbm42, Lamb2, Ccl7, Sspn, Las1l, Slc51b, Rnase1, Lama4, Ankrd39, Cdc42bpa, Mplkip, Gsc, Rdh1, E130114P18Rik, Tcf25, Trarg1, Qrich1, Sp3, Muc19, Syt8, Trim30b, Usf2, Cplane2, Fanca,
Cfl1, Rere, Gm10750, Sprr2j-ps, Spty2d1, Akr1c19, Thop1, Usp16, Mesp2, Akirin2, Gm4792, Zmym6, Trub1, Ankrd40, Emp3, Stk17b, 4931422A03Rik, Wdfy1, Ankrd13c, Prkn, Gm10800, Tgfb2, Rnf34, Cdc50c, Vhl,
4930469K13Rik, Icam2, Top6bl, Il18, Ptpa, Acyp1, Ksr1, G6pd2, Tas2r105, Mindy4, Slc37a1, Gsn, Gm11114, Fut10, Pwwp2b, Trip6, Krtap20-23, Pdgfra, Rab43, Ndst4, Prps2, 1700008P02Rik, Batf, Gmps, Nfil3,
Ufl1, Aoc1, Trim6, Cacna1e, Pramel12, Rerg, Nup88, Acsbg2, Basp1, Nsd2, Hmmr, Adam32, Nlrp9a, Api5, Stat6, Spry1, Or10p1, Egfem1, Tmem258, Gpx6, Scg5, Dhx15, Ly75, Fnbp1, Zfp511,
Igf2bp3, Obi1, Capstert, Taf12, Iffo1, Golga2, Hmgcl, Rrm2b, Abcd2, Kcnv2, Sec61g, Afg3l2, Otud5, Serpina1b, Evi2a, Edar, Emc10, Tacc3, Pkhd1, Dnajb8, Slc25a21, Arhgap29, Mixl1, Pdcd2l, Trex1,
Rpl27, Slc25a13, Coro1b, Eif3b, Tbck, Sft2d1, Rnf123, Twf1, Pttg1ip, Ins2, Gna11, Ergic2, Med12, Gm20458, Pank2, Jarid2, Cdc37, Anks1, Coq2, Rexo4, Abcg3, Gm28038, Trmo, Jade1, Naip1,
Chp2, Bicdl2, Srek1, Slc39a3, Mrpl21, L3mbtl2, Lct, Gpt2, Zkscan1, Ifngr2, Adam19, Tm4sf20, Filip1l, Cep68, Prdx6, Swap70, Igf2bp2, Romo1, Ccp110, Lyrm1, Insl5, Mad2l1, Tesk2, Ptbp2, Klf15,
Dnah2, Fnbp1l, Fam117b, Eddm13, Hnrnpul2, Igf2bp1, Frg1, Sirpb1a, Mien1, Abhd11, Coro7, P2rx4, Gnao1, Rap2c, Mymk, Aipl1, Luzp1, Mpped2, Stat3, Timm8b, Coq5, Myo5b, Ipo4, Tab1, Irak3,
Elp4, Slc27a1, Ell2, Cbr2, Slfn1, Chmp7, Fam3c, Mmab, Vamp2, Rapgef6, Atp6v0e, Polr2m, 4930519P11Rik, Churc1, Tomt, Pth1r, Chd3, U90926, Rtl9, Dpm3, Frat2, Zfp408, Smarce1, Tfr2, H2az1,
Qrich2, Gtf3c3, Senp8, Zbtb34, Snrpe, Rhoc, Elk3, Ugt1a9, Nagk, Gm20604, Ddx39a, Psmg2, Zfp185, Tnfaip8l3, Or5p81, Srsf6, H3-3a, Tmem232, Zfp709, Rit1, Lats1, Zfp536, Or5af1, Rusf1, Rnf7,
Dap, Trappc6a, Emc2, Slc35e1, Spmip10, Wdr90, Ccdc51, Rnf10, Lao1, Uba5, Dtnb, Psip1, Cfap251, Hrob, Ogdh, Fndc9, Atg4c, Ankle1, Papss1, Dapk3, B3galt6, Abcb6, Stx8, Rffl, Eftud2,
Insl6, Ilf3, Kremen1, Ccdc6, Tmem147, Gatad1, Gm9903, Rell2, Ms4a6b, Amdhd1, Mga, Htatsf1, Grid2ip, Smchd1, Noa1, Csgalnact2, Csrnp2, Stox2, Vgll2, Pcsk4, Slc9a8, Sag, Ctsr, Ddx24, Nradd,
Josd1, Stau2, Kbtbd4, Pla2g2e, Golm2, Plpp3, Ficd, Dazap2, Capn5, Npff, Clcn2, Poln, Vcf2, Spred3, Rspo2, B4galt1, Etv3, Apoc2, Cdc5l, Dctn6, Vmn2r81, Exoc8, Mroh7, Kif2a, Retsat,
Pitpnb, Lgi2, Me3, Pkhd1l1, Baz1a, Bloc1s3, Wasf1, Zcrb1, Emc3, Dtl, Rufy2, Col4a2, Mmp19, Tmsb4x, Rgsl1, Nkapd1, BC024978, Oip5, Adamts4, Snrpa, Gphb5, Cdyl, Nub1, Thsd4, Atp8b1,
Vps33a, Bcas3, Cdk9, Acbd4, Cdh22, Mtmr4, Gm42674, Zfp963, Pnn, H60b, Htr7, Rgl2, Slc38a3, Dnai7, Zbtb8os, Fbxl13, Usp9x, Foxc2, Ltbp2, Idnk, Ide, Hdac4, Or5w11, Uck1, Cst3,
Tom1l1, Mrpl49, Lat2, Smim15, Vgll4, Vmn2r111, Zfp688, Slirp, Psmb1, Dzip1l, Itgb3, Evi2b, Dnajc1, Ano9, Vamp8, D16Ertd472e, Tnik, Pmaip1, Adnp2, Mix23, Tnnc2, Mrpl11, Ube4b, Flnb, Rdh9,
Ndst3, Nynrin, Ubl3, Leprotl1, Gmcl1, Cycs, Kif21a, Zic1, Gm43518, Pcmt1, Slc7a6, Tspyl4, Nek2, Gata3, Taf10, Kin, Gjc2, Aadacl2fm2, Thbd, Nudt8, Rbm46, Rabl2, Snapc5, Rgs3, Trim25,
Rsph10b, Sqor, Commd8, Atg10, Vdr, Chac2, Apbb2, Mycn, Eif4e, Schip1, Scn9a, Srp14, Ddx39b, Omd, Gucd1, Sec23b, Unc79, Tmem106a, Snph, Lgals8, Sdc2, Stard6, Nme8, Rnf139, Or9g3,
Dpyd, Phlda1, Pgap2, Ifrd2, Dus3l, Spin2c, Bach1, Gpx4, Bcl6, Tm4sf19, Gskip, Zfp266, Chmp2a, 2200002J24Rik, Tcaim, Cyp4a12a, Eda, Bik, Surf4, Ythdf3, Tlk2, Cfap57, Nol4l, Wbp2, Alx1,
Gm5478, Abca8b, Wdr83os, Bag4, Haao, Atp13a2, Zfp462, Smarcal1, Gm11032, Fmod, Elovl3, Drc3, Zfp449, Vstm5, Supt7l, Gsdme, Anln, Prss42, Grk6, Tnfrsf11a, Slc12a9, Ggn, Cldnd1, Bglap3, L2hgdh,
Det1, Plcb3, Glis2, Nolc1, Isoc1, Rcn1, Zfp512, Gm20830, Usp14, Hnmt, Coa8, Lamp2, H2-Q1, Scml4, A4galt, Tnfrsf1a, Cyp11b1, Mkx, Trim30d, Pbld2, Itga2b, Sepsecs, Casp7, Ngf, Aqp5,
Rnf135, Kif20b, Or6c201, Acer3, Jchain, Gabarap, Cetn2, Cfap100, Gtf3c2, Svop, Bmp1, Misfa, Degs2, Tmem256, Cant1, Dennd2a, Or1j17, Dbi, Fzd4, Gnai3, Brap, 1700013H16Rik, Pdk2, Abhd8, Arpc2,
Tmem221, Ebf1, Ppp2cb, Trim28, Popdc2, Ift80, Cfap47, Itga1, Gm16253, Serpina3f, Eif2b1, Dgkq, Hsd17b13, Lsm3, Cep192, Arhgap32, Apoo, Tmem223, Xtbd1, R3hdm1, Orc4, Alms1, Scn8a, Igsf5, Cpm,
Gne, Cnpy4, Kif13a, Rsph3a, Cdk12, Tubb5, Arv1, Nup107, Tmem130, Gdpd3, Morc3, Usp42, Grb10, Csrnp3, Bace1, Adh7, Lyz1, 4930579F01Rik, Muc2, Lce3e, Klk13, Ciz1, Chrna1, Mrpl13, Ptpn3,
Tiprl, Irag2, Camp, Sharpin, Npr3, Rasd1, Hlf, Hif1an, Hira, Mybpc2, Anapc7, Sh3bp4, Srf, Luc7l2, Rpl36a, Dbt, Trim30c, Sulf2, Dgat2, Agtr2, Ppef2, Cdc42ep2, Lipo1, Pde12, Ablim2,
Cdk7, Nod2, Mcrip2, Marf1, Cacna1a, Zfp663, Samd14, Tmcc1, Spef1l, Zkscan5, Nrde2, Smim8, Nsmce3, Lef1, Pard6a, Comt, Ccdc112, Il17a, Sec16a, Mkln1, Ganab, Terb1, Bptf, Pram1, Foxg1,
Rbl2, Nnmt, Bcl7a, Mlph, Klhdc10, Or5m13b, Arrb1, Ddx3x, Medag, Psmc6, Crtap, Ybx2, Nup50l, Cldn20, Nit2, Stom, Vkorc1, Tbccd1, Or6c74, Psmc5, Gata6, Saxo2, Actr1a, Ubxn11, Cyp2c50,
Tmem60, Spa17, Tnfsf12, Narf, Cep170, Rps6ka4, Akirin1, Mmp20, Myocd, Itgav, Pla2g10, Brd8, Or4p19, Qki, Pask, Smndc1, Foxp2, Atp5pd, Gtf3c6, Seh1l, Entpd1, Aasdh, Slc44a3, Adgrl3, Suclg1,
Adam22, Stk25, Zer1, P2rx6, Nol7, Ptprs, Tec, C8g, Ctnnbl1, Gm29666, Il12b, Khnyn, Cyp2c38, Dnph1, Pex10, Wdr7, Abca4, Ubash3b, Topaz1, Ahsg, Klhdc8b, Prss27, Or4d6, Phf21a, Bud13,
Ptcra, Fam241b, Fancf, Lsm4, Selenot, Itgb4, Ptpn11, Ears2, Rundc1, Elavl1, Pold1, Timm23, Cfap54, Rd3, Reln, Brat1, Carm1, Fndc3b, Dlg2, Cand1, Naif1, Cym, Nr1h4, Kiaa1522, Comtd1,
Or1n2, Ifi204, Ltbp4, Ndst2, Pigv, Igkv6-14, Pcdhga3, Zscan20, Ppid, Sema6d, Armc6, Sestd1, Ccl26, Agl, Dnaaf5, Rab42, Vmn2r67, Atp1a4, Or10q1b, Trav6n-6, Lce3b, Or4k52, Tdrkh, Dpagt1, Gpsm1,
Or5p63, St7l, Dynlt2b, Dip2a, Suz12, Magoh, Uchl3, Tjap1, Chrm4, E2f2, Or52e5, Luc7l, Ptgds, Tmem170, Guf1, Pigt, Myo9a, Gapvd1, Alx4, Cpa1, Glis1, Ikzf5, Pnrc2, Nrgn, Lap3,
Homer3, Larp4, Kdm4a, Gpr141, Gpatch2l, Rasgrf2, C3, Tnfaip8l1, Mtnd4, Slc44a4, Lrrk2, Adamts9, Ndufs7, Cspg4, Pfn1, Ttll12, Klrk1, Cltrn, Cuedc2, Mllt1, Armc5, Sema3a, Xndc1, Dag1, Zkscan17,
Actr5, Mdn1, Fut4, Slc9a4, Prdx2, Sds, Tenm4, Dennd11, Susd3, Wdr5b, Duox2, Amfr, Pgap1, Cstdc1, Ccr5, P2ry12, Gna15, Tdpoz1, Tap2, Yap1, Fam168a, Ppt1, Ddx25, Tcp11l1, Dlgap2,
Fam13c, Ociad1, Smtn, Trnt1, Peds1, Scfd1, Prame62, Gstm4, Gm10644, Map3k13, Asprv1, Styx, Gak, Mapk4, Cyp39a1, Epas1, Wdr62, Capn9, Cln3, Dhx35, Pam16, Syt16, Ykt6, Lnx1, Clint1,
Dis3l, Exosc4, Rbm43, Fbxw10, Atp6v1g3, Map4k4, Sesn3, Smok2a, Polr1e, Fbxl21, Dusp7, Lrrc58, Tbcel, Kcnc4, Bmyc, Sfxn5, Sod1, Cox6b1, Paqr4, Nkain1, Sumo1, Qrfprl, Gnb5, Sis, B3galt9,
Nat8f4, 9830107B12Rik, Gm17651, Pdcl, Zfp65, Urb2, Slc35d2, Slc23a2, Edem2, Sgtb, Fam228b, Atp5mc1, Otor, A630095N17Rik, Mcmdc2, Park7, Aspdh, Gstp3, Ttyh3, Gcg, Nrep, Lrrc28, Ndufaf8, Ripor2, Rps7,
Nmbr, Hs3st3a1, Ptpn21, Zc2hc1c, Spopfm1, Ppp2r2d, Mcm2, H2bc27, Cutc, Psmb9, Gcdh, Pgghg, Vmn1r70, Fmn1, Zfp60, Cdca3, Foxl2, Fam131b, Zfp319, Eaf2, Ndufb4, Lctl, Gas2l3, Drc10, Moap1,
Nacc2, Gpn2, Dcxr, Prkag3, Dio1, Gpd2, Srgn, Zfp1, Sec61a1, Igfbp4, Ephb1, Add2, Speg, Or10x4, Arpp19, Col24a1, Pidd1, Smap2, Kcnk13, Or10g9, Fam222a, Arid3a, Orm2, Slfn3, Hypk,
Ncoa2, Or4c109, Col9a1, Higd1a, H2az2, H1f8, Arglu1, Mon2, Cebpd, Hnrnpf, Xpo5, Camk1d, Arf2, Nmt1, Ldha, Nfyc, Spata18, Akt1s1, Cibar1, Samtor, Izumo2, Slc13a1, P2ry4, Zfp763, Pik3c2g,
Rbbp8nl, Xrn2, Slc15a5, Tgoln1, Msl1, Cdh2, Egln1, Wwtr1, Alg8, Or56a42, 9230112D13Rik, Mpzl3, Psmd1, Sec63, Khdc1b, Pygb, Sgcg, Gm21028, Ssu72, Rspry1, Mis18a, Pyroxd1, Atp6v1f, Chchd2l2, Slc25a27,
Lcor, H3c2, Paqr7, Slc25a12, Sord, Rbm45, Vmn2r72, Fastk, Sdc4, Tmem141, Tada3, Upp2, Mme, Eps8l3, Or4d5, Arl15, Fam110b, Synrg, Ms4a7, Xntrpc, Zfp609, Klhl13, Eif2ak3, Snrpc, Mxd4,
Topors, Gadd45gip1, Coq7, Ugt1a5, Gas2, Btbd6, Vapa, Arhgap6, Erp29, Fcnb, Zcchc4, Selenoo, 6030498E09Rik, Nup85, Psma6, Echdc1, Sf3b6, Tapt1, Coa4, Grid2, Adamts3, Sox11, Szt2, Camkk1, Aldoa,
Rpl3, Dpys, Polg, Pknox1, Ankrd23, Snx12, Zfp759, Kat5, Pde9a, Pcbd1, Syngr1, Camsap3, Clip4, Vps39, Zfp454, Cd244a, Hmox1, Igfn1, Tmem273, Xylt1, Sema3e, Med9, Lrrc14, Zfp160, Plg,
Sec31a, Or5d16, Atp6v1g1, Grb7, Dbpht2, Kctd14, Itpripl1, Ust, Cdc6, Cnot11, Lamtor2, Riok3, Spry2, Qdpr, Bcas1, Mat2a, Copb2, Zfp809, Rabepk, Clec1b, Capzb, Vsig10, Pde3b, Acot6, Krabd3,
Ipp, Golga7, Marchf6, Cpped1, Hps3, Tmem222, Sult2a8, Slc35a3, Rnf141, Rabl3, Shroom1, Acaa2, Ankrd22, Cdc50a, Carmil2, Srsf5, Nkrf, Dennd10, Lrrc20, Rack1, Odad3, Ccrl2, Timm10, Caml, Gm21958,
Rnf7l, Plxdc2, Zfp81, Fam3b, Mrpl3, Zbtb24, Rbm15, Unc13b, Col6a2, Taar7f, Apobec3, Med6, Ghsr, Patj, Nhsl1, Btbd8, Slc71a2, Rps27, Cd81, 6030452D12Rik, Spg21, Ube2v1, Lyset, Btg2, Strip1,
L1td1, Aamp, Crtc1, Nectin4, Sat2, Cdin1, Phactr4, Rbm39, Pycr1, Ankrd37, Cd300lf, Sapcd2, Arhgap39, Cfap126, Taf15, Cbll1, Zfp608, Psg16, Pdlim3, Xrra1, Ckap4, Mapk6, Rpap3, Snd1, Cnga3,
Hvcn1, Ampd2, Zfp90, Slc26a6, Defb18, Suds3, Ubxn8, Mtfr2, Eif2b2, Alyref, Pomk, Katnal1, Lsp1, Ecsit, Cmpk2, Ggt1, Dstyk, Senp3, Rapgef3, Vil1, Ssbp1, Max, Babam2, Dusp18, Efcab7,
Stxbp5l, Slc4a4, Hilpda, Fjx1, Proser1, Or5m13, Atp8b4, Pla2g12b, S100b, Ccdc134, Hspa12b, Sphkap, Gm10277, Ankrd65, Cep41, Lingo1, Slc39a7, Arl5b, Arhgap24, Il36a, Prtn3, Dnmt3a, Mctp1, Tgs1, Thumpd2,
Ankrd27, Zfp697, Htr2c, Pi4k2b, Spcs3, Wdr35, Nphp1, Cope, Myh14, Duoxa2, Mis18bp1, Arhgef39, Cstf3, Caprin1, Serac1, Cx3cl1, Ldlrap1, Psmd11, Elac2, Copg2, Catip, Abca9, Klhl21, Zc3h4, Grm8,
Mrpl32, Tmem178, Polr3f, C1qtnf9, Ass1, Aco1, Ube2e2, Rpl9, Crmp1, Adamtsl5, Zfp444, Clca4b, Mlycd, Miga1, Nmnat1, Thg1l, Tdg, A630076J17Rik, Cdan1, Snrpd1, Kcnq5, Sap30bp, Cnih2, Fance, Tcf4,
Gm10337, Npm1, Mrpl46, Mapt, Rpl5, B3galt4, Elob, Adh5, Cacna1s, Rhoq, Cmip, Kcnj2, H2-T13, Arel1, Ppara, Taf5, Cog5, Hars1, Rnpepl1, Osbpl2, Rrp1b, Csnk2a2, Gdi2, Vip, Dipk2a,
Psen1, Cd200r4, Dpp6, Hsd17b10, Atrnl1, Stxbp2, Fastkd1, Vps28, Ppp1r21, Tufm, Fah, Armc8, Gxylt2, Chsy1, Hps1, Fign, Fgfr1, Coq8b, Sh3gl1, Gpx5, Ccdc17, Zdhhc5, R3hcc1l, Taldo1, Rhobtb1,
Capn2, Lipa, Trim12a, Cnot12, Fam98b, Nupr1, Slc4a1ap, Ptdss2, Mitf, Mylpf, Bhlhe41, Dhx40, Ebag9, Kcnh2, Zfp398, Colec10, 1700067P10Rik, Gm14496, Tmem69, Fam184b, Ltbr, Cwc27, Ankrd34c, Cxcl2, Ino80c,
Dkk1, Wbp11, Vmp1, Lpcat2, Aqr, C2cd4b, Ccdc88a, Mef2d, Arsb, Tmem50a, Ccdc9, Arhgap20, Dhcr7, Gins3, Zfp808, Chmp6, Lpin3, Gm10945, Nab1, Perp, Znhit3, Ccnt1, Znrf2, Tubgcp6, Ccser2,
Cox6c, Zbtb3, Vamp1, Ccm2, Lcn12, Uqcrq, Syt11, Jmjd1c, Baalc, Acap3, Gnmt, Pcyox1, Epha2, Bnip3, Sap30, Adipor1, Trmt9b, Il17f, Mrps22, Ndfip1, Prap1, Tlcd4, Gid8, Stpg2, Cc2d1b,
Mcemp1, Arhgap11a, Sprr2g, Asxl2, Sp8, Pigc, Mknk2, Mier1, Pck1, Cyp46a1, Mrps14, Supt5, Thbs4, Hnrnpul1, Prelid2, Ints4, Nox1, Mical1, Mios, Dera, Gfm2, Ehbp1l1, Homez, Aprt, Ddit4l,
Grwd1, Inpp5a, Gramd1b, Osr2, Wiz, Ckb, Trio, Usp47, Cd302, Ndufb8, Krt86, Barhl1, Or4f56, Cdc42ep4, Hsd17b8, Aftph, Zcchc9, Slc60a1, Gm9776, Pabpc4, Prpf38b, Mettl15, Tmem35b, Plb1, Cbx1,
Ehd2, Gstm5, Cdkn2d, Shisa5, Pnmt, Rrp8, Spats2, Myo6, Pinlyp, Ip6k2, Slc43a1, Xrn1, Traf3ip3, Tmem94, Yif1b, Ubb, Zfp597, Pag1, Irak2, Fam114a2, Ppp1cb, Prkca, Ighv1-85, Slc20a1, 5730522E02Rik,
Ido2, Slc37a2, Trim71, Ppif, Tmem164, Tbl1xr1, Sdha, 4933415A04Rik, Slurp1, Aup1, Kng2, Dbnl, Eri1, Rsrc1, Tshz3, Fem1b, Samd4, Pcdhgc4, Slc44a2, Rev1, Carmil3, Phka1, Tldc2, Cnppd1, Il15,
Naga, Rad51ap1, Or2j6, Cdon, Utp18, Utp14b, Ufsp1, Utp11, Slc12a8, Lyrm4, Zfp583, Unc13d, Oard1, Tmem210, Fbxl7, Adck1, Or7e176, Vmn2r52, Isca2, Rab8b, Rnf19b, Slc49a3, Sertad3, Phf24, Syt7,
Gfus, Pbld1, Asgr2, Mmut, Abraxas2, Rwdd1, Katnb1, Lbp, Sparcl1, Zfp212, Ntng2, Cyp3a44, Mfsd2a, Cavin4, Rbm10, Pax6, Tfec, Cd96, Rpl21, Smim35, Tm4sf5, Sdf2, Tmem207, Tcea2, Glt8d2,
Elf2, Ncoa4, Cmtm2a, Nscme3l, Rpe, Dusp8, Gsta3, Rab27b, Rims3, Ccny, Eif5a2, Dcaf12, Apoc3, Banf2, Gm11939, Col5a1, Or5p1, Map2k6, Stk11ip, Igkv8-30, Xrcc4, Nucks1, Rttn, Acsm5, Taf8,
Gm10604, Cep83, Tubgcp3, Lurap1l, Mtif2, Sec11c, Exd2, Mx1, Vma21, Tmco5b, Cnn2, Lgals12, Rdh10, Cmbl, Vgf, Ccl25, Zmiz1, Fgf7, Tfap4, Hdac11, Arhgef38, Hs2st1, Gpr146, Ccr1, Tspan31,
Nsmce1, Tfe3, Oaf, Cdca8, Lsm10, Rbm41, Malt1, Rcor3, Grpel2, Synj2bp, Nt5c3b, Riok2, Ercc6l2, Gm10717, Fmo2, Cyb5d2, Prl2c5, Stk38, Zfp27, Nlrp10, Nip7, Mettl16, Scly, Srfbp1, Inpp5j,
Psmd6, Cops8, Rock2, Aebp1, Bcl11b, Sfn, Denr, Zmat5, Kifc1, Lmtk2, Noazfp, Plcb1, Zfp94, Pcca, Ntn1, Pet100, Gfm1, Senp6, Ctps1, Trappc13, Macrod2, Anxa5, Slc6a2, Klhdc9, Ranbp6,
Clcn1, Or5w10, Dus1l, Ptges2, Sox4, Irs3, Trpa1, Kiss1r, Txlnb, Ppan, Ndufb7, Lrrc47, Hspa1a, Ly6g6d, Tmem115, Adam11, Cldn7, Numbl, Kdm3b, Ammecr1l, Psmc2, Ankrd52, Ring1, Phf20l1, Slc18b1,
Triqk, Nutm2, Or6c5c, Atp5f1c, Slc51a, Rph3al, Vps18, Chrng, Lgals3bp, Rab5b, Chadl, Uap1, Micos13, Zc4h2, Nectin2, Mtmr7, Vmn1r38, Zfp661, Thoc2, Crb3, Obscn, Slc25a35, Lemd2, Mbtd1, Ttc38,
Ppip5k2, Rev3l, Cfap300, Slc37a3, Kmt5c, Eif3d, Sft2d2, Hoxa3, Tmem125, Zfp867, Avil, Fth1, Rpl26, Tle1, Dync2h1, C5ar2, Nt5dc2, Adam10, Prrc1, Tti2, Dnaja4, Epb41l4b, Ppfibp2, Or1l8, Mrpl19,
Slc35b2, Nova2, Igfbp5, Tktl2, Sgo1, Tbc1d10a, Mrps30, Ncoa7, Crybg3, Zfp287, Mrps5, Sdhd, Dhrs4, Usp22, Malsu1, Nr0b2, Slc2a6, Mns1, Trpm1, Usp31, Catsper2, Dnah14, Rcc2, Foxd4, Mab21l4,
Dsc1, Mptx1, Aplf, Lactb, Ptprj, Rab34, Phospho2, Wnk1, Tns3, Dmd, Recql5, Ccdc120, Rps29, Golga3, Lrguk, Myl12b, Arf5, Nfya, B3gat3, Sh2d3c, Gmfg, Cdnf, Hmgb4, Unc119, Slc5a6,
Cxxc1, Actr1b, Cdc42se2, Bbs4, Cdc14b, Rbm27, Tef, Smyd2, Gm21738, Pcbp1, Pxmp4, Zfr2, Sox21, Heatr4, Vmn1r5, Fes, Dync1li2, Pkd2l2, Fuca2, Tbx3, Pof1b, Fchsd1, Adam4, Cyth1, Plk4,
Catsperh, Slc35a4, Ddx49, Krtap19-4, Atp6ap1, Zfp740, Gng13, Csnk1e, Tedc2, Spdye4b, Uqcc4, Sack1b, Kat8, Pcmtd2, Tdrd3, Opn3, Mtss1, Nek6, Lrch4, 1700018B08Rik, Sec24a, Ccdc34, Erlin2, Tbc1d22b, Fcho2,
Rpl12, Abhd18, H2ac6, Got1, Casp2, Igkv14-100, Ppp2r5a, Ifitm10, Dmxl1, Cox10, Gdf11, Bzw1, Cep135, Traf5, Or2t47, Ttll13, Gm11115, Cyp1b1, Gramd4, Nox3, Neu1, Tab3, Agpat2, Gripap1, Nme2,
Slain2, Zfp628, Rarb, Fam78a, Isoc2b, Them7, Hmgcr, Zdhhc7, Ldlr, Mpst, Gask1b, Mt1, Rnf216, Ankrd28, Haus4, Mrps27, Lman1, Map3k1, Prdm5, Ap5m1, Alg12, Abcb10, Aadacl4fm5, Ube3b, Clhc1,
Hectd4, Styk1, Mtm1, Npepl1, Xxylt1, Sult1b1, Lmod2, Atad3a, Prr12, Ints6, Rbbp7, Sned1, Zdhhc24, Cdh13, Polr2l, Prorp, Cfap97, Vmn1r83, Smc4, Zfp1006, Echdc2, Wnt1, Or5b101, Ift43, Tle6,
Ssc4d, Lpgat1, Slc25a32, Coro2a, St3gal4, Potefam1, Or52a20, Gm10722, Mpv17, Zbtb22, Hdgf, Snx19, Ipo11, Tbc1d15, Akp3, Ism1, 6430550D23Rik, Herc1, Plcb4, Gpr34, Trmt2b, Psg25, 1700113H08Rik, Nucb2, Golga1,
Snrnp27, Slc35e2, Gtpbp3, Gm49948, Vdac3, Srcin1, Ptcd2, Fyb1, Zfp644, Fam162a, Letm2, Rhbg, Lrch3, Tfap2b, Fabp1, Sprtn, Dab1, Rtn4rl1, Sema4d, Polr3e, Nfib, Fbp2, Tmem253, Cfdp1, Parvg,
Gpat3, Pcdha6, Pla2g1b, Sema4b, Manea, Birc3, Zfp407, Cemip2, Skint7, Slu7, Ssna1, Taf7, Best3, Jak3, Nfxl1, Gm10719, Or4d10b, Nubp2, Slc10a4, Brwd1, Smg1, Raver1, Nlk, Adam33, Msi1,
Zfp316, Ikbkb, Hpn, Ska2, Bmp7, Wdr55, Aff1, Kdm3a, Camk2d, Prkrip1, Faim, Yod1, Gm43738, Lgals3, Cdkn2aip, Zfp219, Tulp2, Gls2, Inhbe, Itpka, Enho, Artn, Atf6b, Mapkapk3, Or2y14,
Gimd1, Slc19a3, Pstpip2, Paxip1, Akap7, Gtf3c4, Cntrl, Lyz2, Srrt, Uros, Chst14, Socs7, Micall1, Mpzl1, Naxd, Tmem126a, Treml4, Fech, Rasef, Arid1a, Ssr2, Gdpd2, Disc1, Slc35f5, Odad1,
Stk38l, Nfx1, Or4a76, Palb2, Cnksr1, Nkiras1, Ap3s2, Garre1, Tmem176b, Rbm6, Tex14, Ighv8-5, Nudt18, Tuft1, Vmn1r39, Atoh8, Czib, Ttf2, Setmar, Gm14325, Tmem38a, Usp5, Zfp24, Tnfrsf21, Hip1r,
Or51k2, Sde2, Rdh13, Snx10, Cdrt4, Pskh1, Khdc4, Aip, Tnfrsf8, Inpp4b, Bfar, Prickle1, Dnah11, Gpr141b, Sfswap, Lsm1, Pamr1, Mamdc4, Ap2m1, Taf4b, Loxl4, Sri, Akna, Robo3, Lypd2,
Ptpn14, Rabl6, H2ac11, Rpl37, Fam20c, Spast, Adam15, Arid2, Agt, Lzts1, Qng1, Usp19, Slc20a2, Fancm, Zfp768, Ndor1, Cstdc2, Nme1, Rragc, A630010A05Rik, Tmem9, Nipsnap1, Lmna, Phyhipl, Xkr9,
Rogdi, Ckmt2, Sel1l, Mtpap, Ier5, Slc6a4, Rac2, Ap1m1, Wbp1, Rps6kc1, Adamts12, Slfn14, Gm28557, Exosc5, Lyzl4, Mlf2, Mamstr, Lmf2, Rskr, Rab7b, Urah, Rad23b, Gpx8, Pdxp, Zbtb2,
Mat1a, Casc3, Stip1, Plekha2, Slc15a1, Cdca7l, Col8a1, Pltp, Cdh7, Nrp1, Abhd12b, Adamtsl2, Surf6, Arl13b, Nop14, Mindy1, Ptafr, Tnfrsf19, Sh2b1, Cdc37l1, Crygn, Rccd1, Dnah9, Fscn1, Plekhg4,
Or52z14, Pitpnm3, Fmc1, Krt8, Tjp3, Rpp14, Cftr, Cars2, Bpnt2, Gusb, P4hb, Plaat3, Cul7, Set, Serpinb6d, Cspp1, Wwp2, Zfp593, Tada1, Irf2bpl, Nrxn3, Rai1, Bckdha, Gm9936, Ovol1,
Idh3g, Or8b55, Tmem86a, Foxm1, Gm11084, Septin2, Lrrc42, Myo9b, Ccnt2, Irs2, Memo1, Chst15, Ppil4, Cyp2c66, Pzp2, Gsdmd, Pycr3, Atp6ap2, Hesx1, Zfp324, Neurl2, Ptger1, Rgs16, Rab7, Kmt2d,
Glmn, Esr2, Tbca, Sla, Gtf2i, Ctsz, Plpp5, Mlana, Tmem132d, Gdf1, Apol7a, Rhpn1, Lrrc72, Pigo, Psmd7, Qtgal, Eif4a3, Nars2, Or8g4, Trbv17, Cdc73, Elof1, Gm8797, Or10d4b, Fam98a,
Speer4e2, Rad9a, Nt5c2, Pax8, Tdrd5, Usp48, Zfp414, Cdc42se1, Zfp950, Tafa2, Or9s15, Msh5, Ap3s1, Psmb8, Npat, Camkmt, Acacb, Il16, Aqp11, Iars1, Slc4a3, Or6c76b, Entpd3, Mrps25, Gcnt2,
Polr1h, Ppil3, Mpp7, Katnal2, Slamf8, Vmn2r97, Gm16485, Slc25a46, Tmtc2, Gm29609, Tubb4a, Aven, Epc2, Epn1, Scmh1, Cdipt, Ruvbl1, Mllt3, Abat, Tube1, Cgnl1, Ttll4, Aco2, Rfx2, Chst10,
Nr0b1, Nfat5, Ube2j2, Fbxl18, Hnrnpu, Mpc1, Crybb3, Madd, Vwa8, Tomm5, Zfp457, Cebpa, Zswim7, Lhpp, Rpusd3, Arhgef10, Ctsh, Arl6ip6, Gm9955, Map2k5, Ggps1, Rps21, Snx20, Smim14, Naa10,
Pfkfb1, Ngrn, Eif6, Nav3, Top1mt, Gm7168, Mtarc1, Dcaf10, Gm9925, Gamt, Cyp4f13, Zfp940, Coasy, Ccdc59, Dnajc17, Ttc19, Krt20, Eya2, Slc2a2, Srebf2, Bms1, Leng1, Atg12, Slfn5, Plekhd1,
Fsip1, C1d, Selenoh, Fndc1, Or13c3, Gm42688, Tulp3, Dnajc27, Upf3a, Commd3, Trim34a, Axin1, Elmod3, Dkk4, Gabra6, Nedd4, Oxct1, Atg13, Dgcr8, Eri3, Uqcrh, Avl9, Sidt2, Megf11, Aqp8,
Asic3, Phyhd1, Rfx5, Gm21836, Trip11, Smim45, Poglut1, Gon4l, Vpreb1a, Frmd5, Mbip, Pdcd1, Aldh1l2, Naa30, Airim, Gsap, Rap1gds1, Trmt2a, Slc22a5, Kctd20, Phyh, Ndel1, Atp9a, Cnnm4, Drc11,
Pcid2, Nnt, 3300002I08Rik, Dcaf6, Hoxb2, Myorg, Agbl3, Krtap3-2, Bet1, Psmg3, Rab32, Rnaseh2b, Pla2g4e, Add3, Gstk1, Grhl2, Map3k8, Gtf2a2, Pcdhb17, Cntd1, Cystm1, Nt5c3, Casp1, Arhgap35, Ankra2,
Sfxn2, Tmem183a, Rbm22, Parn, Dmac2l, Zfp580, Cul2, Apip, Atl1, Mtln, Tpbg, Eef2kmt, Tmem143, Wdr31, Or5an11, Spata1, Abi2, Mfap1b, Mal, Cpsf2, Zfp704, Gltp, Necab2, Ern1, Asap1,
Dgat1, Vmn1r82, Or5d41, Psma4, Anxa4, Mgat2, Repin1, Pop4, Or4c10, Arhgap27, Slc28a1, Pklr, Rpl13, Cdk6, Acsf3, Fchsd2, Pigq, Nt5c, Gm10837, Gad2, Ap1s2, Cyp2j6, Sez6, Per1, Itih1,
Bcl2l2, Or4s2b, Bloc1s4, Peg10, Elac1, Crispld2, Slc12a4, Cep162, Slc4a7, B3galnt2, Poldip3, Herc4, Bcl2l1, Egln3, Txnrd2, Cfap52, Tstd2, Ccn1, Lhfpl6, Mapk8ip3, Gdnf, Nhs, Pyroxd2, Rubcnl, Pcsk6,
Arap1, Atp5po, Krtap5-3, Rtp4, Slc25a40, Pdcd5, Nkap, Mob1b, Mipol1, Cct3, E130208F15Rik, Rsph3b, Skp2, Elmo3, Cyb5r1, Cd276, Oas1e, Clec4g, Pnrc1, Dcun1d3, Chd9, Slco2a1, Or2a54, 3100002H09Rik, Mtrf1l,
Frk, Slc9a2, Bag6, Fastkd5, Slc35b1, Vamp5, Prkch, Katnip, Trappc2, Lrtm3, Chrna9, Dynlt4, Dcdc2c, Armc2, Zfp267, Map4, Scp2, Fsip2l, Psmd13, Glt28d2, Krt23, Cldn15, Trmt6, Rab24, Or6c202,
Mlx, Ptges, Nudt2, Hacd2, Zfp784, Mdp1, Bax, Ca4, Rsph9, Snw1, Hdhd5, Aen, Mterf2, Kcnb1, Ro60, Gbp8, S1pr4, Eif4e3, Matn2, Gm28044, Or13a28, Fam13b, Inpp5f, Phxr4, Ppib,
B4gat1, Pigh, Xrcc3, G6pdx, Tbl1x, Mpg, Adipor2, Serpina1f, Tas2r131, Lrp12, Pptc7, Dock10, Stk3, Abraxas1, Cdc123, Cox7a2l, Rcsd1, Gast, Nucb1, D630036H23Rik, Capn10, Nxt2, Adpgk, Ppp1r36dn, Qrfp,
Zbtb7a, Rab3ip, Rplp0, Smap1, Or2z2, Tmem219, Gcc2, Utp25, Tbce, Gm9944, Lrrc40, Mtss2, Nbeal1, Slc19a1, Snhg16, D630045J12Rik, Cenpv, Ttll3, Slc35f6, Sec22c, Rusc2, Chmp5, Anapc15-ps, Gpank1, Cmtr1,
Dph1, C1galt1, Dusp16, N4bp1, Pcyt1b, Rgs9bp, Maf1, Ddost, Exo1, Orm1, Il18r1, Ada, Nckipsd, Tc2n, Med13, Strn, Kdelr3, Eif2s3x, Ferry3, Ranbp3, Glrb, Iqsec3, Spata6, Faap24, Crls1,
Traf4, Arl6ip1, Ctdsp1, Kalrn, Fam227b, Smarcb1, Abca5, Ifi30, B3gnt5, Fndc3a, Mcf2l, Syt4, Nck1, Cyria, Micu2, Epm2aip1, Retreg3, Rbm48, Qtrt2, Yes1, Ccnb2, Selenop, Tbc1d10c, Mon1b, Obp2a,
Vmn2r63, Ighv13-2, Sun1, Stoml2, Zfp84, Calm3, Zfp268, Klf5, Pogz, Pgm2l1, Dtd1, Tprn, Ttc4, Akr1e1, Rgs4, Zfp395, Ndufs5, Eif2d, Chtf18, Fkbp9, Dnah1, Or5j3, Trip4, Dock9, Abracl,
1700001O22Rik, Or7g32, Spaca9, Mtbp, Galt, Gm11060, Krtap2-22, Fer1l4, Qser1, Mysm1, Lhfpl1, Mbd2, Tubd1, Fam187b, Apob, Rbm44, Myo5a, Rbm4b, Laptm4b, Zfand2b, Map9, Lamp1, Vps37d, Tnp1, Msrb3,
Dhx34, Ralgps2, Thsd7b, Aunip, Slc10a7, Rnaset2b, Retreg2, Smarcd1, Apol8, Gsr, Osmr, Smarcd2, Apba1, Ift74, Lgals1, Kitl, Arhgef28, Jag1, Mfng, Cyb5d1, Hspd1, Bst2, Pex11b, Cavin1, Atp9b,
Oprk1, Pik3c3, Hacd1, Llgl1, Abcd4, Cops7b, Fcgr4, Taf9, Or8b46, Igfbp3, Itfg2, Tbkbp1, Mrps23, Wdr72, Zfp871, Arl11, Gcc1, Mmp9, Or51q1, Fgfr1op2, Iws1, Ppil6, Pde10a, Zfp653, Mfap3l,
H2ac21, Dnaaf1, Cyp4f40, Usp39, Bfsp1, Ccdc33, Sesn1, Brf1, Atxn7l3, Trappc10, Trak2, Alad, Nacad, Txnrd3, Defb42, Inpp4a, 4932415D10Rik, Golt1a, Klrb1b, Zcchc14, Exosc2, Tmem41b, Lysmd3, Diaph1, Stxbp1,
Gm49342, Sgf29, Cc2d1a, Rgs10, Rbm38, Cnnm3, Pnpla6, Lacc1, Rac3, Dnajc9, Slc50a1, Rbfa, Creb3l2, Slc6a8, Pde6h, Zfp385c, Papola, Cracr2a, Gorab, Nipa2, Pmf1, Zdhhc3, Galnt3, Glis3, Neb
